Organism: Mus musculus
Source: Rat Genome Database disease ontology annotations
Evidence codes: IAGP association of genotype and phenotype; ISO sequence orthology

Genes annotated directly (1):
- Spart (spartin): IAGP from MouseDO; ISO from CTD; ISO from OMIM; 1 more

Disease: Troyer syndrome
A hereditary spastic paraplegia that is characterized by spasticity of the leg muscles, progressive muscle weakness, paraplegia, muscle wasting in the hands and feet (distal amyotrophy), small stature, developmental delay, learning disorders, speech difficulties (dysarthria), and mood swings, and has material basis in a mutation of the SPG20 gene.
Identifier: DOID:0050886
Synonyms: autosomal recessive spastic paraplegia 20; autosomal recessive spastic paraplegia Troyer type; autosomal recessive spastic paraplegia type 20; childhood-onset spastic paraparesis with distal muscle wasting; Cross-McKusick syndrome; hereditary spastic paraplegia 20
Parent terms: is a autosomal recessive disease; is a hereditary spastic paraplegia
